Gene list: U-266
Species: Homo sapiens
Database: Harmonizome dataset Sanger Dependency Map Cancer Cell Line Proteomics
Description: cell line derived from Plasma Cell Myeloma Tumour (Cell Model Passports, SIDM00417)
Link: https://cellmodelpassports.sanger.ac.uk/passports/SIDM00417
Set type: cell line
Association: gene-cell line associations by differential expression of genes across cell lines
Measurement: protein expression by mass spectrometry

Higher abundance (97):
- ADPGK (ADP dependent glucokinase)
- AFG2B (AAA ATPase AFG2B)
- ALKBH4 (alkB homolog 4, lysine demethylase)
- ALMS1 (ALMS1 centrosome and basal body associated protein)
- ANXA7 (annexin A7)
- AP3S2 (adaptor related protein complex 3 subunit sigma 2)
- APOC3 (apolipoprotein C3)
- APOE (apolipoprotein E)
- APPL2 (adaptor protein, phosphotyrosine interacting with PH domain and leucine zipper 2)
- ARL6IP5 (ARF like GTPase 6 interacting protein 5)
- ASB7 (ankyrin repeat and SOCS box containing 7)
- ATOX1 (antioxidant 1 copper chaperone)
- BEX4 (brain expressed X-linked 4)
- C19orf53 (chromosome 19 open reading frame 53)
- CALCOCO2 (calcium binding and coiled-coil domain 2)
- CEP76 (centrosomal protein 76)
- CHMP2A (charged multivesicular body protein 2A)
- CLN6 (CLN6 transmembrane ER protein)
- CLPP (caseinolytic mitochondrial matrix peptidase proteolytic subunit)
- CLPTM1L (CLPTM1 like)
- DDX39A (DExD-box helicase 39A)
- DDX3Y (DEAD-box helicase 3 Y-linked)
- DGKE (diacylglycerol kinase epsilon)
- DPH2 (diphthamide biosynthesis 2)
- DPM1 (dolichyl-phosphate mannosyltransferase subunit 1, catalytic)
- DPM3 (dolichyl-phosphate mannosyltransferase subunit 3, regulatory)
- ERICH3 (glutamate rich 3)
- ERLEC1 (endoplasmic reticulum lectin 1)
- ERP29 (endoplasmic reticulum protein 29)
- ESYT1 (extended synaptotagmin 1)
- F10 (coagulation factor X)
- F2 (coagulation factor II, thrombin)
- F5 (coagulation factor V)
- GALK2 (galactokinase 2)
- GALM (galactose mutarotase)
- GDE1 (glycerophosphodiester phosphodiesterase 1)
- GPX4 (glutathione peroxidase 4)
- GUSB (glucuronidase beta)
- HOMER3 (homer scaffold protein 3)
- HVCN1 (hydrogen voltage gated channel 1)
- IGHE (immunoglobulin heavy constant epsilon)
- IL17RA (interleukin 17 receptor A)
- IL4I1 (interleukin 4 induced 1)
- INSR (insulin receptor)
- LAMTOR1 (late endosomal/lysosomal adaptor, MAPK and MTOR activator 1)
- LAMTOR3 (late endosomal/lysosomal adaptor, MAPK and MTOR activator 3)
- LAMTOR4 (late endosomal/lysosomal adaptor, MAPK and MTOR activator 4)
- LAP3 (leucine aminopeptidase 3)
- LOC100653005
- LOC105371242
- LONP1 (lon peptidase 1, mitochondrial)
- MAGEA4 (MAGE family member A4)
- MBTD1 (mbt domain containing 1)
- MGAT1 (alpha-1,3-mannosyl-glycoprotein 2-beta-N-acetylglucosaminyltransferase)
- MGAT2 (alpha-1,6-mannosyl-glycoprotein 2-beta-N-acetylglucosaminyltransferase)
- MRPL20 (mitochondrial ribosomal protein L20)
- MYO5A (myosin VA)
- OS9 (OS9 endoplasmic reticulum lectin)
- PABPC3 (poly(A) binding protein cytoplasmic 3)
- PABPC4 (poly(A) binding protein cytoplasmic 4)
- PBXIP1 (PBX homeobox interacting protein 1)
- PHF10 (PHD finger protein 10)
- PLCB3 (phospholipase C beta 3)
- POLR1B (RNA polymerase I subunit B)
- PPM1L (protein phosphatase, Mg2+/Mn2+ dependent 1L)
- PPOX (protoporphyrinogen oxidase)
- PRKCSH (PRKCSH beta subunit of glucosidase II)
- PRRC1 (proline rich coiled-coil 1)
- PURB (purine rich element binding protein B)
- PXDN (peroxidasin)
- RAB39A (RAB39A, member RAS oncogene family)
- RAB8A (RAB8A, member RAS oncogene family)
- RBM6 (RNA binding motif protein 6)
- RENBP (renin binding protein)
- RNF185 (ring finger protein 185)
- SACK1H (scaffolding CK1 anchoring protein H)
- SAR1B (secretion associated Ras related GTPase 1B)
- SCARB1 (scavenger receptor class B member 1)
- SEL1L (SEL1L adaptor subunit of SYVN1 ubiquitin ligase)
- SELPLG (selectin P ligand)
- SH3PXD2A (SH3 and PX domains 2A)
- SPP2 (secreted phosphoprotein 2)
- SRPK2 (SRSF protein kinase 2)
- ST6GAL1 (ST6 beta-galactoside alpha-2,6-sialyltransferase 1)
- STAT1 (signal transducer and activator of transcription 1)
- STRBP (spermatid perinuclear RNA binding protein)
- STRN (striatin)
- SURF1 (SURF1 cytochrome c oxidase assembly factor)
- SYVN1 (synoviolin 1)
- TIMM44 (translocase of inner mitochondrial membrane 44)
- TMCC3 (transmembrane and coiled-coil domain family 3)
- TMED5 (transmembrane p24 trafficking protein 5)
- TMEM192 (transmembrane protein 192)
- TOR1A (torsin family 1 member A)
- TXNDC5 (thioredoxin domain containing 5)
- UAP1L1 (UDP-N-acetylglucosamine pyrophosphorylase 1 like 1)
- YAP1 (Yes1 associated transcriptional regulator)

Lower abundance (99):
- ACTBL2 (actin beta like 2)
- ADGRG1 (adhesion G protein-coupled receptor G1)
- AKAP1 (A-kinase anchoring protein 1)
- ATF7IP (activating transcription factor 7 interacting protein)
- ATP1B1 (ATPase Na+/K+ transporting subunit beta 1)
- BAZ1A (bromodomain adjacent to zinc finger domain 1A)
- BEND2 (BEN domain containing 2)
- BOP1 (BOP1 ribosomal biogenesis factor)
- BRD8 (bromodomain containing 8)
- BUB1B (BUB1 mitotic checkpoint serine/threonine kinase B)
- C18orf63 (chromosome 18 open reading frame 63)
- CAB39 (calcium binding protein 39)
- CAPNS2 (calpain small subunit 2)
- CENPH (centromere protein H)
- CHGA (chromogranin A)
- CNTN1 (contactin 1)
- COMT (catechol-O-methyltransferase)
- COQ5 (coenzyme Q5, methyltransferase)
- CORO2A (coronin 2A)
- CPSF2 (cleavage and polyadenylation specific factor 2)
- CRCP (CGRP receptor component)
- CRYZL1 (crystallin zeta like 1)
- CTNNBL1 (catenin beta like 1)
- CTTN (cortactin)
- DEK (DEK proto-oncogene)
- DSTN (destrin, actin depolymerizing factor)
- EHMT1 (euchromatic histone lysine methyltransferase 1)
- EIF5A (eukaryotic translation initiation factor 5A)
- EMC3 (ER membrane protein complex subunit 3)
- ERH (ERH mRNA splicing and mitosis factor)
- ERO1B (endoplasmic reticulum oxidoreductase 1 beta)
- FDX1 (ferredoxin 1)
- GTF2F1 (general transcription factor IIF subunit 1)
- GTF2F2 (general transcription factor IIF subunit 2)
- GULP1 (GULP PTB domain containing engulfment adaptor 1)
- HMG20A (high mobility group 20A)
- HMGCS1 (3-hydroxy-3-methylglutaryl-CoA synthase 1)
- HSD17B7 (hydroxysteroid 17-beta dehydrogenase 7)
- IKZF1 (IKAROS family zinc finger 1)
- INPP5F (inositol polyphosphate-5-phosphatase F)
- IQSEC1 (IQ motif and Sec7 domain ArfGEF 1)
- KIF5B (kinesin family member 5B)
- KIN (Kin17 DNA and RNA binding protein)
- KPNA1 (karyopherin subunit alpha 1)
- KRT85 (keratin 85)
- KTN1 (kinectin 1)
- LIN7C (lin-7 cell polarity scaffold C)
- LMNA (lamin A/C)
- LRRC37A5P (leucine rich repeat containing 37 member A5, pseudogene)
- MRGPRG-AS1 (MRGPRG antisense RNA 1)
- NAA25 (N-alpha-acetyltransferase 25, NatB auxiliary subunit)
- NHLRC2 (NHL repeat containing 2)
- NSL1 (NSL1 component of MIS12 kinetochore complex)
- NT5E (5'-nucleotidase ecto)
- OR7E7P (olfactory receptor family 7 subfamily E member 7 pseudogene)
- OSGEPL1 (O-sialoglycoprotein endopeptidase like 1)
- PAFAH1B2 (platelet activating factor acetylhydrolase 1b catalytic subunit 2)
- PCYT2 (phosphate cytidylyltransferase 2, ethanolamine)
- PDIA5 (protein disulfide isomerase family A member 5)
- PHF23 (PHD finger protein 23)
- PIP4K2B (phosphatidylinositol-5-phosphate 4-kinase type 2 beta)
- PKP2 (plakophilin 2)
- POLG2 (DNA polymerase gamma 2, accessory subunit)
- PPIL2 (peptidylprolyl isomerase like 2)
- PRKAR1B (protein kinase cAMP-dependent type I regulatory subunit beta)
- PTK2 (protein tyrosine kinase 2)
- PTPRK (protein tyrosine phosphatase receptor type K)
- RAC1 (Rac family small GTPase 1)
- RALB (RAS like proto-oncogene B)
- RAPGEF2 (Rap guanine nucleotide exchange factor 2)
- RBX1 (ring-box 1)
- RCOR1 (REST corepressor 1)
- S100A6 (S100 calcium binding protein A6)
- SDC4 (syndecan 4)
- SEC63 (SEC63 protein translocation regulator)
- SERINC1 (serine incorporator 1)
- SF3A2 (splicing factor 3a subunit 2)
- SF3A3 (splicing factor 3a subunit 3)
- SF3B1 (splicing factor 3b subunit 1)
- SF3B2 (splicing factor 3b subunit 2)
- SLC30A1 (solute carrier family 30 member 1)
- SMARCA1 (SNF2 related chromatin remodeling ATPase 1)
- SORD (sorbitol dehydrogenase)
- SPAG5 (sperm associated antigen 5)
- TAGLN2 (transgelin 2)
- THOC3 (THO complex subunit 3)
- THOC5 (THO complex subunit 5)
- TICRR (TOPBP1 interacting checkpoint and replication regulator)
- TIMM9 (translocase of inner mitochondrial membrane 9)
- TJP1 (tight junction protein 1)
- TOMM70 (translocase of outer mitochondrial membrane 70)
- TONSL (tonsoku like, DNA repair protein)
- TOP3B (DNA topoisomerase III beta)
- U2SURP (U2 snRNP associated SURP domain containing)
- VPS51 (VPS51 subunit of GARP complex)
- WDR81 (WD repeat domain 81)
- YBX3 (Y-box binding protein 3)
- YTHDF2 (YTH N6-methyladenosine RNA binding protein F2)
- ZMYM3 (zinc finger MYM-type containing 3)
